GOMF_INTERLEUKIN_1_BINDING
Homo sapiens, MSigDB 2026.2.Hs, GO molecular function

interleukin-1 binding

Exact source: GO:0019966

Members (8):
HAX1, IL36RN, IL1R2, IL1RN, PXDN, TRIM16, A2M, NLRP7
